# mature neutrophil

Organism: Danio rerio
Source: FishEnrichr library Phenotype GeneRIF Predicted zscore
Set type: genes predicted for the term from their co-expression with genes already linked to it

Genes (77):
- adgra2 (adhesion G protein-coupled receptor A2)
- akt2 (AKT serine/threonine kinase 2)
- aqp3a (aquaporin 3a)
- boc (BOC cell adhesion associated, oncogene regulated)
- cav1 (caveolin 1)
- cavin1b (caveolae associated protein 1b)
- cd2ap (CD2 associated protein)
- cdon (cell adhesion associated, oncogene regulated)
- cldnb (claudin b)
- col12a1b (collagen, type XII, alpha 1b)
- col1a1b (collagen, type I, alpha 1b)
- crb1 (crumbs cell polarity complex component 1)
- creb3l2 (cAMP responsive element binding protein 3 like 2)
- csnk1da (casein kinase 1, delta a)
- dusp6 (dual specificity phosphatase 6)
- enpp2 (ectonucleotide pyrophosphatase/phosphodiesterase 2)
- epas1b (endothelial PAS domain protein 1b)
- ephb4b (eph receptor B4b)
- erbb2 (erb-b2 receptor tyrosine kinase 2)
- fn1a (fibronectin 1a)
- foxc1a (forkhead box C1a)
- foxc1b (forkhead box C1b)
- foxo4 (forkhead box O4)
- furina (furin, paired basic amino acid cleaving enzyme a)
- fzd2 (frizzled class receptor 2)
- gas6 (growth arrest specific 6)
- gna12a (G protein subunit alpha 12a)
- grhl1 (grainyhead like transcription factor 1)
- il6st (interleukin 6 cytokine family signal transduce)
- itga6b (integrin subunit alpha 6b)
- itgav (integrin subunit alpha V)
- itgb1a (integrin subunit beta 1a)
- itgb3a (integrin subunit beta 3a)
- itgb8 (integrin subunit beta 8)
- jag1b (jagged canonical Notch ligand 1b)
- jam3b (junctional adhesion molecule 3b)
- jupa (junction plakoglobin a)
- kitlga (kit ligand a)
- klf6a (KLF transcription factor 6a)
- krt8 (keratin 8)
- lgr4 (leucine rich repeat containing G protein-coupled receptor 4)
- lrrk2 (leucine-rich repeat kinase 2)
- ltbp3 (latent transforming growth factor beta binding protein 3)
- lum (lumican)
- macf1a (microtubule actin crosslinking factor 1a)
- mafba (MAF bZIP transcription factor Ba)
- mcamb (melanoma cell adhesion molecule b)
- mmp14a (matrix metallopeptidase 14a (membrane-inserted))
- mmp14b (matrix metallopeptidase 14b (membrane-inserted))
- mmp2 (matrix metallopeptidase 2)
- myh10 (myosin, heavy chain 10, non-muscle)
- myo18aa (myosin XVIIIAa)
- myo18ab (myosin XVIIIA b)
- myo1cb (myosin Ic, paralog b)
- myo1ea (myosin IEa)
- net1 (neuroepithelial cell transforming 1)
- notch2 (notch receptor 2)
- ntn2 (netrin 2)
- pdgfra (platelet-derived growth factor receptor, alpha polypeptide)
- plxnb2a.1 (plexin b2a, tandem duplicate 1)
- ppp2r3a (protein phosphatase 2, regulatory subunit B'', alpha)
- rbp3 (retinol binding protein 3)
- rock2a (rho-associated, coiled-coil containing protein kinase 2a)
- slc20a1b (solute carrier family 20 member 1b)
- slc26a2 (solute carrier family 26 member 2)
- sox9a (SRY-box transcription factor 9a)
- stat3 (signal transducer and activator of transcription 3 (acute-phase response factor))
- tfap2c (transcription factor AP-2 gamma (activating enhancer binding protein 2 gamma))
- tgfb3 (transforming growth factor, beta 3)
- tnfrsf1a (tumor necrosis factor receptor superfamily, member 1a)
- tp63 (tumor protein p63)
- twist3 (twist3)
- vclb (vinculin b)
- vgll4b (vestigial-like family member 4b)
- wnk1b (WNK lysine deficient protein kinase 1b)
- wnt5b (wingless-type MMTV integration site family, member 5b)
- wwtr1 (WW domain containing transcription regulator 1)
